Organism: Homo sapiens
Source: Enrichr library Rummagene transcription factors
Set type: gene sets mined from supplementary tables of open-access papers
Resource: https://rummagene.com/

Genes (256):
A2M, ABCA9, ABCC9, ABI3BP, ACAN, ACKR3, ACTA2, ADAM12, ADCY4, ADGRE2, ADGRE5, ADGRF5, ADGRL4, AFAP1L2, AHSP, AMER1, AMIGO2, ANGPT2, ANKRD44, ANO1, APLNR, AQP1, AQP9, ARHGEF15, ARL4A,
ASTL, BCAM, BCL2A1, BCL6B, BGN, BTNL9, C1R, C1S, C3, CA1, CAV1, CAV2, CAVIN1, CAVIN3, CCL21, CCN1, CCN2, CD300E, CD34, CD6, CDH19, CDH5, CFH, CFI, CIART,
CLDN5, CLEC11A, CLEC14A, CLEC7A, COL15A1, COL18A1, COL27A1, COL3A1, COL4A1, COL5A1, COL5A3, COL6A3, COL8A1, CRIM1, CRLF1, CRYAB, CSPG4, CSRNP1, CYBRD1, CYTIP, DCN, DDX47, DIPK2B, DOCK6, DUSP2,
ECM1, EDNRA, EDNRB, EGFL7, EHD2, ELANE, ENG, EPHA2, EREG, ERG, ERMN, ESAM, ESM1, EVA1B, FBLN5, FCN1, FCN2, FGR, FLT1, FLT4, FMNL1, FN1, FSTL3, FZD4, G0S2,
GBP5, GGT5, GJA1, GJA4, GNG11, GPR132, GPR4, GRAP2, HBB, HBD, HSH2D, HSPG2, HTRA1, HTRA3, IGFBP3, IGFBP4, IGFBP7, IKZF1, IL18RAP, IL1B, IL1RN, IL33, INHBB, ITGAM, ITGAX,
ITGB4, ITGB7, ITIH5, JCHAIN, KANK3, KCNA3, KDR, KIAA1217, KIF1B, KIF5C, KIRREL1, KLF4, KLHL11, LAMB2, LCP1, LILRA5, LIMS2, LINGO3, LOX, LOXL2, LRATD1, LRRC32, LTBP2, LUM, LYZ,
MECOM, MEFV, MFGE8, MGP, MMRN1, MMRN2, MPO, MTLN, MUC6, MYO1G, NDUFV2, NID1, NLRP12, NLRP2, NLRP7, NNMT, NOTCH3, NOTCH4, NPAS4, OLFML2A, OLFML2B, P2RX1, PADI4, PAPLN, PAX5,
PCDH12, PDGFD, PHLDB2, PIK3R5, PLEKHA4, PLP1, PLS3, PLSCR4, PLVAP, POMK, POSTN, PPBP, PPM1E, PRRX1, PRSS23, PRTN3, PSTPIP1, PTGDS, PTPRC, PTPRJ, PTPRZ1, RASIP1, RCAN3, REL, RFTN2,
RHOJ, ROBO4, RSPO1, RUNX3, S100A16, S100A8, S100A9, SERPINA1, SERPINB2, SERPINE1, SERPINH1, SFRP4, SLC11A1, SLC4A1, SOD3, SOX10, SOX18, SPARC, SPARCL1, SPN, SPRY1, STARD13, STX11, SULF1, SYDE1,
TAGAP, TAGLN, TBC1D10C, TCIM, TFPI, TGFB3, TGM2, THBS2, TIE1, TINAGL1, TM4SF1, TMC8, TMPPE, TNS2, TREM1, TSPAN32, TUBA4A, TWIST1, UACA, VAV1, VWA1, VWF, WDFY4, WWTR1, YAP1,
ZAP70, ZAR1, ZBED6, ZC3H12D, ZCCHC24, ZNF483

Gene list: PMC5725737-IJC-142-297-s013.xlsx-DTC Mna Vs TUM mna-DTC MYCN-high Vs TU MYCN-high MYCN
Study: PMC5725737
